interleukin-22 receptor binding
Macaca mulatta, Gene Ontology annotations

Binding to an interleukin-22 receptor.

Identifier: GO:0045518
Parent terms: is a cytokine receptor binding
Aspect: molecular function
Evidence codes: IEA electronic annotation

Genes annotated directly (1):
- IL20 (interleukin 20): enables, IEA
